Organism: Danio rerio
Source: Alliance of Genome Resources disease annotations
Evidence codes: IEA electronic annotation

Associated genes (2):
- ywhag1 (3-monooxygenase/tryptophan 5-monooxygenase activation protein, gamma polypeptide 1): implicated via orthology, IEA based on YWHAG (Hsa)
- ywhag2 (3-monooxygenase/tryptophan 5-monooxygenase activation protein, gamma polypeptide 2): implicated via orthology, IEA based on YWHAG (Hsa)

Disease: developmental and epileptic encephalopathy 56
A developmental and epileptic encephalopathy characterized by early-onset seizures in most patients, intellectual disability, and variable behavioral abnormalities that has material basis in heterozygous mutation in the YWHAG gene on chromosome 7q11.
Identifier: DOID:0080282
Synonyms: DEE56; early infantile epileptic encephalopathy 56; EIEE56; YWHAG-RELATED CONDITION
Parent terms: is a early infantile epileptic encephalopathy; is a autosomal dominant disease; is a developmental and epileptic encephalopathy
